# YIPF5

Organism: Homo sapiens
Source: miEAA, NPInter precursor

microRNAs (3):
hsa-mir-191, hsa-mir-181d, hsa-mir-411
